Organism: Caenorhabditis elegans
Source: TFLink, small- and large-scale evidence

Targets (4):
chst-1 gcy-33 mrps-28 spe-48

Transcription factor: ceh-13 (Homeobox protein ceh-13)
